# immunodeficiency 73b with defective neutrophil chemotaxis and lymphopenia

Organism: Danio rerio
Source: Alliance of Genome Resources disease annotations
Evidence codes: IEA electronic annotation

A combined immunodeficiency characterized by onset of recurrent infections in infancy or early childhood and variable immune system abnormalities including B- and T-cell lymphopenia, decreased immunoglobulin subsets, decreased TCR excision circles and dysfunctional T cells, decreased NK cells, neutropenia, and impaired neutrophil chemotaxis that has material basis in heterozygous gain-of-function mutation in the RAC2 gene on chromosome 22q13.1.

Associated genes (1):
- rac2 (Rac family small GTPase 2): implicated via orthology, IEA based on RAC2 (Hsa), Rac2 (Mmu)

Identifier: DOID:0112061
Synonyms: IMD73B; Immunodeficiency 73B
Parent terms: is a autosomal dominant disease; is a combined immunodeficiency
